Organism: Mus musculus
Source: miEAA, miRBase Cluster precursor

microRNAs (1):
- mmu-mir-12186

microRNA set: chr15 83341803 83362959
